Factor: TRPS1 (transcriptional repressor GATA binding 1) (part 14 of 14)
Species: Homo sapiens
Database: GTRD 20.06
Method: at least one ChIP-seq meta-cluster of the factor in the promoter, -1000 to +100 bp from the transcription start site

Bound genes, continued:
TEX101, TEX11, TEX12, TEX13A, TEX13B, TEX13C, TEX13D, TEX14, TEX14BP, TEX15, TEX19, TEX2, TEX22, TEX26, TEX26-AS1, TEX26-AS2, TEX261, TEX264, TEX28, TEX29, TEX30, TEX35, TEX36-AS1, TEX38, TEX41,
TEX46, TEX48, TEX52, TEX53, TEX54, TEX55, TEX56P, TEX9, TF, TFAM, TFAP2A, TFAP2C, TFAP2E, TFAP2E-AS1, TFAP4, TFB1M, TFB2M, TFB2MP1, TFCP2, TFCP2L1, TFDP1, TFDP2, TFDP3, TFE3, TFEB,
TFEC, TFF1, TFF2, TFF3, TFG, TFGP1, TFIP11, TFIP11-DT, TFPI, TFPI2, TFPT, TFR2, TFRC, TG, TGDS, TGFA, TGFB1, TGFB1I1, TGFB2, TGFB3, TGFBI, TGFBR1, TGFBR2, TGFBR3, TGFBR3L,
TGFBRAP1, TGIF1, TGIF2, TGIF2-RAB5IF, TGILR, TGM1, TGM2, TGM3, TGM4, TGM5, TGM6, TGM7, TGOLN2, TGS1, TH, TH2LCRR, THADA, THAP1, THAP10, THAP11, THAP12, THAP12P3, THAP12P5, THAP12P8, THAP2,
THAP3, THAP3P1, THAP4, THAP5, THAP6, THAP7, THAP7-AS1, THAP8, THAP9, THAP9-AS1, THBD, THBS1, THBS2, THBS3, THBS3-AS1, THBS4, THBS4-AS1, THEM4, THEM5, THEM6, THEMIS2, THG1L, THNSL1, THNSL2, THOC1,
THOC2, THOC3, THOC5, THOC6, THOC7, THOC7-AS1, THOP1, THPO, THRA, THRAP3, THRAP3P1, THRB, THRIL, THRSP, THSD1, THSD4, THSD4-AS1, THSD7A, THSD7B, THTPA, THUMPD1, THUMPD2, THUMPD3, THUMPD3-AS1, THY1,
THYN1, TIA1, TIAF1, TIAL1, TIALD, TIAM1, TIAM1-AS1, TIAM2, TICAM1, TICAM2, TICRR, TIE1, TIFA, TIFAB-AS1, TIGAR, TIGD1, TIGD2, TIGD3, TIGD4, TIGD5, TIGD6, TIGD7, TIGIT, TILRLS, TIMCC,
TIMELESS, TIMM10, TIMM10B, TIMM13, TIMM17A, TIMM17B, TIMM21, TIMM22, TIMM23, TIMM23B, TIMM29, TIMM44, TIMM50, TIMM8A, TIMM8B, TIMM9, TIMMDC1, TIMP1, TIMP2, TIMP3, TIMP4, TINAG, TINAGL1, TINCR, TINF2,
TIPARP, TIPE1, TIPE2, TIPE3, TIPIN, TIPRL, TIRAP, TIRAP-AS1, TJAP1, TJP1, TJP2, TJP3, TK1, TK2, TKFC, TKT, TKTL1, TKTL2, TLCD1, TLCD2, TLCD3A, TLCD3B, TLCD4, TLCD4-RWDD3, TLCD5,
TLDC2, TLE1, TLE1-DT, TLE2, TLE3, TLE4, TLE5, TLE6, TLE7, TLK1, TLK2, TLK2P1, TLL1, TLL2, TLN1, TLN2, TLN2-AS2, TLNRD1, TLR1, TLR4, TLR5, TLR6, TLR8, TLR8-AS1, TLX1,
TLX1NB, TLX2, TLX3, TM2D1, TM2D2, TM2D3, TM4SF1, TM4SF1-AS1, TM4SF18, TM4SF18-AS1, TM4SF19, TM4SF19-AS1, TM4SF20, TM4SF4, TM4SF5, TM6SF1, TM6SF2, TM7SF2, TM7SF3, TM9SF1, TM9SF2, TM9SF3, TM9SF4, TMA16, TMA7,
TMA7B, TMBIM1, TMBIM4, TMBIM6, TMBIM7P, TMC1, TMC2, TMC4, TMC5, TMC6, TMC7, TMC8, TMCC1, TMCC1-DT, TMCC2, TMCC3, TMCO1, TMCO2, TMCO4, TMCO5A, TMCO6, TMED1, TMED10, TMED2, TMED3,
TMED4, TMED5, TMED6, TMED7, TMED7-TICAM2, TMED8, TMED9, TMEFF1, TMEFF2, TMEM101, TMEM102, TMEM105, TMEM106A, TMEM106B, TMEM106C, TMEM107, TMEM108, TMEM109, TMEM109-DT, TMEM11, TMEM11-DT, TMEM114, TMEM115, TMEM116, TMEM117,
TMEM119, TMEM120A, TMEM120B, TMEM121, TMEM121B, TMEM123, TMEM123-DT, TMEM125, TMEM126A, TMEM126B, TMEM127, TMEM128, TMEM129, TMEM130, TMEM131, TMEM131L, TMEM132A, TMEM132B, TMEM132D, TMEM132D-AS1, TMEM132E, TMEM132E-DT, TMEM134, TMEM135, TMEM138,
TMEM139, TMEM140, TMEM141, TMEM143, TMEM144, TMEM145, TMEM147, TMEM147-AS1, TMEM14A, TMEM14B, TMEM14B-DT, TMEM14C, TMEM150A, TMEM150B, TMEM150C, TMEM151A, TMEM151B, TMEM154, TMEM156, TMEM158, TMEM160, TMEM161A, TMEM161B, TMEM161B-DT, TMEM163,
TMEM164, TMEM165, TMEM167A, TMEM167B, TMEM167B-DT, TMEM168, TMEM169, TMEM17, TMEM170A, TMEM170B, TMEM171, TMEM175, TMEM176A, TMEM176B, TMEM177, TMEM178A, TMEM178B, TMEM179, TMEM179B, TMEM18, TMEM18-DT, TMEM181, TMEM182, TMEM183A, TMEM183AP1,
TMEM183AP2, TMEM183BP, TMEM184A, TMEM184B, TMEM184B-AS1, TMEM184C, TMEM185A, TMEM185B, TMEM186, TMEM187, TMEM190, TMEM191A, TMEM191B, TMEM191C, TMEM192, TMEM198, TMEM198B, TMEM200A, TMEM200B, TMEM200C, TMEM201, TMEM203, TMEM204, TMEM205, TMEM208,
TMEM209, TMEM210, TMEM212, TMEM213, TMEM214, TMEM215, TMEM216, TMEM217, TMEM218, TMEM219, TMEM220, TMEM220-AS1, TMEM221, TMEM222, TMEM223, TMEM225B, TMEM229A, TMEM229B, TMEM230, TMEM231, TMEM232, TMEM234, TMEM235, TMEM236, TMEM237,
TMEM238, TMEM238L, TMEM239, TMEM240, TMEM242, TMEM243, TMEM244, TMEM245, TMEM248, TMEM248P1, TMEM25, TMEM250, TMEM253, TMEM254, TMEM255A, TMEM255B, TMEM256, TMEM258, TMEM259, TMEM26, TMEM26-AS1, TMEM260, TMEM263, TMEM263-DT, TMEM265,
TMEM266, TMEM267, TMEM268, TMEM269, TMEM272, TMEM273, TMEM274P, TMEM275, TMEM277P, TMEM278, TMEM30A-DT, TMEM33, TMEM35B, TMEM37, TMEM38A, TMEM38B, TMEM39A, TMEM39B, TMEM40, TMEM41A, TMEM41B, TMEM42, TMEM43, TMEM44, TMEM45A,
TMEM45B, TMEM47, TMEM50A, TMEM50B, TMEM51, TMEM51-AS1, TMEM51-AS2, TMEM52, TMEM52B, TMEM53, TMEM54, TMEM59, TMEM59L, TMEM60, TMEM61, TMEM62, TMEM63A, TMEM63B, TMEM63C, TMEM64, TMEM65, TMEM67, TMEM68, TMEM69, TMEM70,
TMEM71, TMEM72, TMEM72-AS1, TMEM74, TMEM74B, TMEM79, TMEM80, TMEM82, TMEM86A, TMEM86B, TMEM87A, TMEM87B, TMEM88, TMEM89, TMEM8B, TMEM9, TMEM91, TMEM92, TMEM92-AS1, TMEM94, TMEM95, TMEM97, TMEM97P1, TMEM98, TMEM9B,
TMF1, TMIE, TMIGD3, TMLHE, TMOD1, TMOD2, TMOD3, TMOD4, TMPO, TMPO-AS1, TMPOP2, TMPPE, TMPRSS11A, TMPRSS11CP, TMPRSS11E, TMPRSS11F, TMPRSS12, TMPRSS13, TMPRSS3, TMPRSS4, TMPRSS5, TMPRSS6, TMPRSS9, TMSB10, TMSB15A,
TMSB15B, TMSB4X, TMSB4XP4, TMT1A, TMT1B, TMTC1, TMTC2, TMTC3, TMTC4, TMUB1, TMUB2, TMX1, TMX2, TMX2-CTNND1, TMX3, TMX4, TNC, TNF, TNFAIP1, TNFAIP2, TNFAIP3, TNFAIP6, TNFAIP8, TNFRSF10A, TNFRSF10A-DT,
TNFRSF10B, TNFRSF10B-AS1, TNFRSF10C, TNFRSF10D, TNFRSF11A, TNFRSF11B, TNFRSF12A, TNFRSF13B, TNFRSF13C, TNFRSF14, TNFRSF17, TNFRSF18, TNFRSF19, TNFRSF1A, TNFRSF1B, TNFRSF21, TNFRSF25, TNFRSF4, TNFRSF6B, TNFRSF8, TNFRSF9, TNFSF10, TNFSF11, TNFSF12, TNFSF12-TNFSF13,
TNFSF13, TNFSF13B, TNFSF14, TNFSF15, TNFSF18, TNFSF9, TNIK, TNIP1, TNIP2, TNIP3, TNK1, TNK2, TNKS, TNKS2, TNKS2-DT, TNN, TNNC1, TNNC2, TNNI1, TNNI2, TNNI3, TNNT1, TNNT2, TNNT3, TNPO1,
TNPO2, TNPO3, TNRC18, TNRC6A, TNRC6B, TNRC6C, TNRC6C-AS1, TNS1, TNS1-AS1, TNS2, TNS2-AS1, TNS3, TNS4, TNXB, TOB1, TOB1-AS1, TOB2, TOE1, TOGARAM1, TOGARAM2, TOLLIP, TOLLIP-DT, TOM1, TOM1L1, TOM1L2,
TOMM20, TOMM20L, TOMM20P2, TOMM22, TOMM34, TOMM40, TOMM40L, TOMM40P4, TOMM5, TOMM6, TOMM6P1, TOMM7, TOMM70, TONSL, TOP1, TOP1MT, TOP2A, TOP2B, TOP3A, TOP3B, TOP6BL, TOPAZ1, TOPBP1, TOPORS, TOR1A,
TOR1AIP1, TOR1AIP2, TOR1B, TOR2A, TOR3A, TOR4A, TOX, TOX-DT, TOX2, TOX3, TOX4, TP53, TP53AIP1, TP53BP1, TP53BP2, TP53I11, TP53I13, TP53I3, TP53INP1, TP53INP2, TP53RK, TP53TG1, TP53TG3GP, TP53TG5, TP63,
TP73, TP73-AS2, TPBG, TPBGL, TPCN1, TPCN2, TPD52, TPD52L1, TPD52L2, TPGS1, TPGS2, TPH2, TPI1, TPI1P2, TPK1, TPM1, TPM2, TPM3, TPM3P9, TPM4, TPMT, TPO, TPP1, TPP2, TPPP,
TPPP3, TPR, TPRA1, TPRG1, TPRG1L, TPRG1LP1, TPRKB, TPRKBP1, TPRKBP2, TPRN, TPRX2, TPRXL, TPSAB1, TPSD1, TPSG1, TPSP1, TPSP2, TPST1, TPST2, TPST2P1, TPT1, TPT1P5, TPTE, TPTE2-AS1, TPTE2P7,
TPTEP1, TPX2, TRA2A, TRA2B, TRABD, TRABD-AS1, TRABD2B, TRAC, TRADD, TRAF1, TRAF2, TRAF3, TRAF3IP2, TRAF3IP2-AS1, TRAF3IP3, TRAF4, TRAF5, TRAF6, TRAF7, TRAFD1, TRAIP, TRAJ3, TRAJ39, TRAJ42, TRAJ6,
TRAJ7, TRAJ8, TRAJ9, TRAK1, TRAK2, TRAM1, TRAM1L1, TRAM2, TRAM2-AS1, TRANK1, TRAP1, TRAPPC1, TRAPPC10, TRAPPC11, TRAPPC12, TRAPPC13, TRAPPC14, TRAPPC2, TRAPPC2B, TRAPPC2L, TRAPPC2LP1, TRAPPC3, TRAPPC3L, TRAPPC4, TRAPPC5,
TRAPPC6A, TRAPPC6B, TRAPPC8, TRAPPC9, TRAV13-2, TRAV3, TRAV34, TRAV36DV7, TRAV38-1, TRAV40, TRAV41, TRAV7, TRAV8-4, TRAV8-6, TRBC2, TRBJ2-2, TRBJ2-2P, TRBJ2-3, TRBJ2-4, TRBJ2-5, TRBJ2-6, TRBJ2-7, TRBV11-1, TRBV12-2, TRBV12-4,
TRBV12-5, TRBV13, TRBV14, TRBV2, TRBV20-1, TRBV20OR9-2, TRBV23-1, TRBV24OR9-2, TRBV26, TRBV27, TRBV29-1, TRBV29OR9-2, TRBV30, TRBV4-1, TRBV5-1, TRBV5-4, TRBV5-5, TRBV5-6, TRBV5-7, TRBV6-1, TRBV6-5, TRBV6-6, TRBV6-7, TRBV6-8, TRBV7-2,
TRBV7-3, TRBV7-7, TRBV8-1, TRCG1P, TRCR1, TRD-AS1, TRDD3, TRDJ1, TRDMT1, TREH, TREM2, TREML1, TREML2, TREML4, TRERF1, TREX1, TREX2, TRG-AS1, TRGJP, TRGV1, TRGV11, TRGV2, TRGV3, TRGV4, TRGV5P,
TRGV7, TRGV8, TRGV9, TRH, TRHDE, TRIAP1, TRIB1, TRIB2, TRIB3, TRIDDENT, TRIL, TRIM10, TRIM11, TRIM11-AS1, TRIM13, TRIM14, TRIM15, TRIM16, TRIM16L, TRIM17, TRIM2, TRIM23, TRIM24, TRIM25, TRIM26,
TRIM26BP, TRIM27, TRIM28, TRIM29, TRIM3, TRIM31, TRIM32, TRIM33, TRIM35, TRIM36, TRIM37, TRIM38, TRIM39, TRIM4, TRIM40, TRIM41, TRIM43B, TRIM43CP, TRIM44, TRIM45, TRIM46, TRIM47, TRIM5, TRIM50, TRIM51G,
TRIM52, TRIM54, TRIM55, TRIM56, TRIM58, TRIM59, TRIM59-IFT80, TRIM6, TRIM6-TRIM34, TRIM60, TRIM61, TRIM62, TRIM63, TRIM64, TRIM64B, TRIM64C, TRIM65, TRIM66, TRIM67, TRIM68, TRIM69, TRIM7, TRIM71, TRIM8, TRIM80P,
TRIM9, TRIML1, TRIML2, TRIO, TRIOBP, TRIP10, TRIP11, TRIP12, TRIP13, TRIP4, TRIP6, TRIQK, TRIR, TRIT1, TRMO, TRMT1, TRMT10A, TRMT10B, TRMT10C, TRMT11, TRMT112, TRMT13, TRMT1L, TRMT1P1, TRMT2A,
TRMT2B, TRMT44, TRMT5, TRMT6, TRMT61A, TRMT61B, TRMT9B, TRMU, TRNAU1AP, TRNP1, TRNT1, TRO, TROAP, TRPA1, TRPC1, TRPC3, TRPC4, TRPC4AP, TRPC5, TRPC6, TRPC6P5, TRPC6P9, TRPC7-AS1, TRPM1, TRPM2,
TRPM3, TRPM4, TRPM6, TRPM7, TRPM8, TRPS1, TRPT1, TRPV1, TRPV2, TRPV3, TRPV4, TRPV6, TRRAP, TRUB1, TRUB2, TSACC, TSBP1, TSC1, TSC2, TSC22D1, TSC22D1-AS1, TSC22D2, TSC22D3, TSC22D4, TSEN15,
TSEN2, TSEN34, TSEN54, TSFM, TSG101, TSGA10, TSGA10IP, TSGA13, TSHR, TSHZ1, TSHZ2, TSHZ3, TSKS, TSKU, TSKU-AS1, TSLIG1, TSLIG2, TSLIG3B, TSLIG3C, TSLP, TSN, TSNARE1, TSNAX, TSNAX-DISC1, TSNAX-DT,
TSNAXIP1, TSPAN1, TSPAN10, TSPAN11, TSPAN12, TSPAN13, TSPAN14, TSPAN15, TSPAN17, TSPAN18, TSPAN19, TSPAN2, TSPAN3, TSPAN31, TSPAN32, TSPAN33, TSPAN4, TSPAN5, TSPAN6, TSPAN7, TSPAN8, TSPAN9, TSPAN9-IT1, TSPEAR, TSPEAR-AS1,
TSPO, TSPOAP1, TSPOAP1-AS1, TSPY26P, TSPYL1, TSPYL2, TSPYL4, TSPYL5, TSPYL6, TSR1, TSR2, TSR3, TSSC2, TSSC4, TSSK1B, TSSK2, TSSK3, TSSK4, TSSK5P, TSSK6, TST, TSTD1, TSTD2, TSTD3, TTBK1,
TTBK2, TTC1, TTC12, TTC12-DT, TTC13, TTC14, TTC14-DT, TTC16, TTC17, TTC19, TTC21A, TTC21B, TTC22, TTC23, TTC23-AS1, TTC23L, TTC23L-AS1, TTC24, TTC27, TTC28, TTC28-AS1, TTC29, TTC3, TTC31, TTC32,
TTC33, TTC34, TTC36-AS1, TTC38, TTC39A, TTC39A-AS1, TTC39B, TTC39C, TTC39C-AS1, TTC4, TTC41P, TTC5, TTC6, TTC7A, TTC7B, TTC8, TTC9, TTC9-DT, TTC9B, TTC9C, TTF1, TTF2, TTI1, TTI2, TTK,
TTL, TTLL1, TTLL1-AS1, TTLL10, TTLL11, TTLL11-IT1, TTLL12, TTLL13, TTLL2, TTLL3, TTLL4, TTLL5, TTLL6, TTLL7, TTLL9, TTN, TTPA, TTPAL, TTR, TTYH1, TTYH2, TTYH3, TUB, TUB-AS1, TUBA1A,
TUBA1B, TUBA1C, TUBA3C, TUBA3D, TUBA3FP, TUBA3GP, TUBA4A, TUBA4B, TUBA8, TUBAL3, TUBAP10, TUBAP11, TUBAP14, TUBAP9, TUBB, TUBB1, TUBB2A, TUBB2B, TUBB2BP1, TUBB3, TUBB3P1, TUBB4A, TUBB4B, TUBB6, TUBB7P,
TUBB8, TUBB8P1, TUBB8P3, TUBB8P4, TUBB8P5, TUBB8P6, TUBB8P7, TUBBP1, TUBBP9, TUBD1, TUBE1, TUBG1, TUBG1P, TUBG2, TUBGCP2, TUBGCP3, TUBGCP4, TUBGCP5, TUBGCP6, TUFM, TUFMP1, TUFT1, TUG1, TULP1, TULP2,
TULP3, TULP4, TUNAR, TUSC1, TUSC2, TUSC3, TUT1, TUT4, TUT7, TVP23A, TVP23B, TVP23C, TVP23C-CDRT4, TWF1, TWF2, TWF2-DT, TWIST1, TWIST2, TWNK, TWSG1, TWSG1-DT, TXK, TXLNA, TXLNB, TXLNG,
TXN, TXN2, TXNDC11, TXNDC12, TXNDC15, TXNDC16, TXNDC17, TXNDC2, TXNDC5, TXNDC9, TXNIP, TXNL1, TXNL4A, TXNL4B, TXNRD1, TXNRD1-AS1, TXNRD2, TXNRD3, TYK2, TYMP, TYMS, TYMSP2, TYRO3, TYROBP, TYRP1,
TYSND1, TYW1, TYW1B, TYW2, TYW3, TYW5, TZMP1, U2AF1L4, U2AF2, U2SURP, U2SURP-AS1, U3, U4, U47924.1, U47924.2, U62317.1, U62317.2, U7, U73169.1, U8, U91328.3, UACA, UAP1, UAP1L1, UBA1,
UBA2, UBA3, UBA5, UBA52, UBA6, UBA6-DT, UBA7, UBAC1, UBAC2, UBAC2-AS1, UBALD1, UBALD2, UBAP1, UBAP1L, UBAP2, UBAP2L, UBASH3B, UBB, UBBP4, UBC, UBE2A, UBE2B, UBE2C, UBE2D1, UBE2D2,
UBE2D3, UBE2D3P3, UBE2D4, UBE2DNL, UBE2E1, UBE2E2, UBE2E2-DT, UBE2E3, UBE2F, UBE2F-SCLY, UBE2FP3, UBE2G1, UBE2G2, UBE2H, UBE2I, UBE2I-AS1, UBE2J1, UBE2J2, UBE2K, UBE2L3, UBE2L5, UBE2L6, UBE2M, UBE2N, UBE2NL,
UBE2O, UBE2Q1, UBE2Q1-AS1, UBE2Q2, UBE2Q2P1, UBE2Q2P11, UBE2Q2P13, UBE2Q2P2, UBE2Q2P6, UBE2Q2P7, UBE2R2, UBE2R2-AS1, UBE2S, UBE2T, UBE2U, UBE2V1, UBE2V1P10, UBE2V1P4, UBE2V2, UBE2V2P4, UBE2W, UBE2Z, UBE3A, UBE3B, UBE3C,
UBE3D, UBE4A, UBE4B, UBFD1, UBIAD1, UBL3, UBL4A, UBL4B, UBL5, UBL5P4, UBL7, UBL7-DT, UBLCP1, UBN1, UBN2, UBOX5, UBOX5-AS1, UBP1, UBQLN1, UBQLN1-AS1, UBQLN2, UBQLN4, UBR1, UBR2, UBR3,
UBR4, UBR5, UBR7, UBTD1, UBTD2, UBTF, UBXN1, UBXN10, UBXN10-AS1, UBXN11, UBXN2A, UBXN2B, UBXN4, UBXN6, UBXN7, UBXN7-AS1, UBXN8, UCA1, UCHL1, UCHL1-DT, UCHL3, UCHL5, UCK1, UCK2, UCKL1,
UCKL1-AS1, UCMA, UCN, UCN2, UCN3, UCP1, UCP2, UCP3, UEVLD, UFC1, UFD1, UFD1-AS1, UFL1, UFM1, UFSP1, UFSP2, UGCG, UGDH, UGDH-AS1, UGGT1, UGGT2, UGP2, UGT1A1, UGT1A4, UGT1A5,
UGT1A6, UGT1A7, UGT2B11, UGT2B15, UGT2B7, UGT3A2, UGT8, UHMK1, UHRF1, UHRF2, UICLM, UIMC1, ULBP1, ULBP2, ULBP3, ULK1, ULK2, ULK3, ULK4, UMAD1, UMOD, UMODL1, UMPS, UNC119, UNC119B,
UNC13A, UNC13B, UNC13D, UNC45A, UNC45B, UNC50, UNC5A, UNC5B, UNC5B-AS1, UNC5C, UNC5CL, UNC5D, UNC79, UNC80, UNC93A, UNC93B1, UNC93B6, UNCX, UNG, UNK, UNKL, UNKL-AS1, UPB1, UPF1, UPF2,
UPF3A, UPF3B, UPK1A, UPK1B, UPK2, UPK3A, UPK3B, UPK3BP1, UPP1, UPP2, UPRT, UQCC1, UQCC2, UQCC3, UQCC4, UQCC5, UQCC6, UQCR10, UQCR11, UQCRB, UQCRB-AS1, UQCRBP2, UQCRBP3, UQCRC1, UQCRC2,
UQCRC2P1, UQCRFS1-DT, UQCRH, UQCRHL, UQCRQ, URAHP, URB1, URB2, URGCP, URGCP-MRPS24, URI1, URM1, UROC1, UROD, UROS, USB1, USE1, USF1, USF2, USF3, USH1C, USH1G, USHBP1, USO1, USP1,
USP10, USP11, USP12, USP13, USP14, USP15, USP16, USP18, USP19, USP2, USP2-AS1, USP20, USP21, USP22, USP24, USP25, USP27X, USP27X-DT, USP28, USP29, USP3, USP3-AS1, USP30, USP31, USP32,
USP32P1, USP33, USP34, USP34-DT, USP35, USP36, USP37, USP38, USP38-DT, USP39, USP4, USP40, USP41P, USP42, USP43, USP44, USP45, USP46, USP46-DT, USP47, USP48, USP49, USP5, USP50, USP51,
USP53, USP54, USP6, USP6NL, USP6NL-AS1, USP7, USP7-AS1, USP7P1, USP8, USP9X, USPL1, UST, UTF1, UTP11, UTP14A, UTP15, UTP18, UTP20, UTP23, UTP25, UTP3, UTP4, UTP6, UTRN, UTS2,
UTS2B, UTS2R, UVRAG, UVSSA, UXS1, UXT, UXT-AS1, VAC14, VAC14-AS1, VAMP1, VAMP2, VAMP3, VAMP4, VAMP5, VAMP7, VAMP8, VANGL1, VANGL2, VAPA, VAPB, VARS1, VARS2, VASH1, VASH2, VASN,
VASP, VAT1, VAT1L, Vault, Vault-3, VAV1, VAV2, VAV3, VAV3-AS1, VAX1, VAX2, VBP1, VCAN, VCF1, VCF2, VCL, VCP, VCPIP1, VCPKMT, VDAC1, VDAC2, VDAC3, VDR, VEGFA, VEGFB,
VEGFC, VENTX, VENTXP1, VENTXP2, VEPH1, VESTAR, VEZF1, VEZT, VEZTP1, VGF, VGLL1, VGLL2, VGLL3, VGLL4, VHL, VILL, VIM, VIM-AS1, VINAC1P, VIPAS39, VIPR1, VIPR2, VIRMA, VIRMA-DT, VIT,
VKORC1, VKORC1L1, VLDLR, VLDLR-AS1, VMA12, VMA21, VMA22, VMAC, VMO1, VMP1, VN1R1, VN1R106P, VN1R107P, VN1R2, VN1R28P, VN1R38P, VN1R64P, VN1R71P, VN1R80P, VN1R83P, VN1R93P, VN2R10P, VN2R19P, VNN2, VNN3P,
VOPP1, VPREB1, VPREB3, VPS11, VPS13A, VPS13A-AS1, VPS13B, VPS13B-DT, VPS13C, VPS13D, VPS16, VPS18, VPS25, VPS26A, VPS26B, VPS26BP1, VPS26C, VPS28, VPS29, VPS33A, VPS33B, VPS33B-DT, VPS35, VPS35L, VPS36,
VPS37A, VPS37B, VPS37C, VPS37D, VPS39, VPS41, VPS45, VPS4A, VPS4B, VPS50, VPS51, VPS51P10, VPS51P11, VPS51P18, VPS51P19, VPS51P5, VPS52, VPS53, VPS54, VPS72, VPS8, VPS9D1, VPS9D1-AS1, VRK1, VRK2,
VRK3, VRTN, VSIG10, VSIG10L, VSIG2, VSIG8, VSIR, VSNL1, VSTM1, VSTM2A, VSTM2B, VSTM2B-DT, VSTM2L, VSTM4, VSTM5, VSX1, VSX2, VTA1, VTCN1, VTI1A, VTI1B, VTN, VTRNA1-1, VTRNA1-2, VTRNA1-3,
VTRNA2-1, VTRNA3-1P, VWA1, VWA2, VWA3A, VWA3B, VWA5A, VWA5B1, VWA5B2, VWA7, VWA8, VWA8-AS1, VWC2, VWC2L, VWC2L-IT1, VWCE, VWDE, VWF, VXN, WAC, WAPL, WAPL-DT, WARS1, WARS2, WARS2-AS1,
WAS, WASF1, WASF2, WASF3, WASH3P, WASH5P, WASH6P, WASHC2A, WASHC2C, WASHC2FP, WASHC3, WASHC4, WASHC5, WASL, WASL-DT, WBP1, WBP11, WBP2, WBP2NL, WBP4, WDCP, WDFY1, WDFY2, WDFY3, WDFY3-AS1,
WDFY3-AS2, WDFY4, WDHD1, WDPCP, WDR1, WDR11, WDR11-DT, WDR12, WDR13, WDR17, WDR18, WDR19, WDR20, WDR24, WDR25, WDR26, WDR27, WDR3, WDR31, WDR33, WDR35, WDR35-DT, WDR36, WDR37, WDR38,
WDR4, WDR41, WDR43, WDR44, WDR45, WDR45B, WDR46, WDR47, WDR48, WDR5, WDR53, WDR53P1, WDR54, WDR55, WDR59, WDR5B, WDR5B-DT, WDR6, WDR62, WDR64, WDR7, WDR7-OT1, WDR70, WDR70P1, WDR72,
WDR73, WDR74, WDR75, WDR76, WDR77, WDR81, WDR82, WDR83, WDR83OS, WDR86, WDR86-AS1, WDR87, WDR87BP, WDR88, WDR89, WDR90, WDR91, WDR93, WDR97, WDSUB1, WDTC1, WEE1, WEE2-AS1, WEE2P1, WFDC1,
WFDC12, WFDC13, WFDC2, WFDC21P, WFDC3, WFDC5, WFDC8, WFIKKN1, WFIKKN2, WFS1, WHAMM, WHAMMP4, WHR1, WHRN, WHSC1L2P, WIF1, WIPF1, WIPF2, WIPF3, WIPI1, WIPI2, WIZ, WLS, WNK1, WNK2,
WNK3, WNK4, WNT1, WNT10A, WNT10B, WNT11, WNT16, WNT2, WNT2B, WNT3, WNT3A, WNT4, WNT5A, WNT5A-AS1, WNT5B, WNT6, WNT7A, WNT7B, WNT8A, WNT9A, WNT9B, WRAP53, WRAP73, WRN, WRNIP1,
WSB1, WSB2, WSCD1, WSCD2, WT1, WT1-AS, WTAP, WTAPP1, WTIP, WWC1, WWC2, WWC2-AS1, WWC2-AS2, WWC3, WWOX, WWOX-AS2, WWP1, WWP1-AS1, WWP2, WWTR1, WWTR1-AS1, XAB2, XAF1, XAGE-4, XAGE2,
XAGE3, XAGE5, XBP1, XDH, XG, XIAP, XIAPP3, XIRP1, XIRP2, XIST, XK, XKR4, XKR4-AS1, XKR5, XKR6, XKR7, XKR8, XKR9, XKRX, XNDC1N, XPA, XPC, XPNPEP1, XPNPEP2, XPNPEP3,
XPO1, XPO4, XPO5, XPO6, XPO7, XPOT, XPOTP1, XPR1, XRCC1, XRCC2, XRCC3, XRCC4, XRCC5, XRCC6, XRN1, XRN2, XRRA1, XTBD1, XXYLT1, XXYLT1-AS1, XXYLT1-AS2, XYLB, XYLT1, XYLT2, YAE1,
YAE1-DT, YAF2, YAP1, YAP1-DT, YAP1P1, YARS1, YARS2, YBEY, YBX1, YBX1P4, YBX1P7, YBX2, YBX3, YDJC, YEATS2, YEATS4, YES1, YIF1A, YIF1B, YIPF1, YIPF2, YIPF3, YIPF4, YIPF5, YIPF6,
YIPF7, YJEFN3, YJU2, YJU2B, YKT6, YLPM1, YME1L1, YOD1, YPEL1, YPEL2, YPEL3, YPEL3-DT, YPEL4, YPEL5, YPEL5P2, YPEL5P4, YRDC, YRDCP1, YRDCP2, YTHDC1, YTHDC2, YTHDF1, YTHDF1P1, YTHDF2, YTHDF3,
YWHAB, YWHAE, YWHAEP2, YWHAEP7, YWHAG, YWHAH, YWHAH-AS1, YWHAQ, YWHAZ, YY1, YY1AP1, YY2, Y_RNA, Z69666.1, Z69720.1, Z73495.1, Z82185.1, Z82198.1, Z82202.1, Z82214.1, Z82243.1, Z82244.1, Z82244.2, Z82249.1, Z83839.2,
Z83843.1, Z83851.1, Z83851.2, Z85994.1, Z92544.2, Z93241.1, Z93930.2, Z93930.3, Z94721.1, Z95114.4, Z96074.1, Z97192.1, Z97192.3, Z97198.1, Z97200.1, Z97205.1, Z97652.1, Z97653.1, Z98259.1, Z98752.4, Z98884.1, Z98884.2, Z98885.3, Z99572.1, Z99716.1,
Z99755.2, Z99774.1, Z99916.3, Z99943.1, ZACN, ZAP70, ZAR1, ZAR1L, ZBBX, ZBED1, ZBED11, ZBED2, ZBED3, ZBED3-AS1, ZBED4, ZBED5, ZBED5-AS1, ZBED6, ZBED8, ZBED8L, ZBP1, ZBTB1, ZBTB10, ZBTB11, ZBTB11-AS1,
ZBTB12, ZBTB14, ZBTB16, ZBTB17, ZBTB18, ZBTB2, ZBTB20, ZBTB20-AS1, ZBTB20-AS4, ZBTB21, ZBTB22, ZBTB24, ZBTB24-DT, ZBTB25, ZBTB26, ZBTB3, ZBTB32, ZBTB33, ZBTB34, ZBTB35, ZBTB37, ZBTB38, ZBTB39, ZBTB4, ZBTB40,
ZBTB41, ZBTB42, ZBTB43, ZBTB44, ZBTB44-DT, ZBTB45, ZBTB46, ZBTB47, ZBTB48, ZBTB49, ZBTB5, ZBTB6, ZBTB7A, ZBTB7B, ZBTB7C, ZBTB8A, ZBTB8B, ZBTB9, ZC2HC1A, ZC2HC1C, ZC3H10, ZC3H11A, ZC3H11D, ZC3H12A, ZC3H12B,
ZC3H12C, ZC3H12D, ZC3H13, ZC3H14, ZC3H15, ZC3H18, ZC3H3, ZC3H4, ZC3H6, ZC3H7A, ZC3H7B, ZC3H8, ZC3HAV1, ZC3HAV1L, ZC3HC1, ZC4H2, ZCCHC10, ZCCHC10P1, ZCCHC12, ZCCHC13, ZCCHC14, ZCCHC17, ZCCHC18, ZCCHC2, ZCCHC24,
ZCCHC3, ZCCHC4, ZCCHC7, ZCCHC8, ZCCHC9, ZCRB1, ZCWPW1, ZCWPW2, ZDBF2, ZDHHC1, ZDHHC11, ZDHHC11B, ZDHHC12, ZDHHC13, ZDHHC14, ZDHHC15, ZDHHC16, ZDHHC17, ZDHHC18, ZDHHC19, ZDHHC1P1, ZDHHC2, ZDHHC20, ZDHHC20P1, ZDHHC20P2,
ZDHHC20P3, ZDHHC21, ZDHHC22, ZDHHC23, ZDHHC24, ZDHHC3, ZDHHC4, ZDHHC5, ZDHHC6, ZDHHC7, ZDHHC8, ZDHHC8BP, ZDHHC9, ZEB1, ZEB1-AS1, ZEB2, ZEB2-AS1, ZER1, ZFAND1, ZFAND2A, ZFAND2A-DT, ZFAND2B, ZFAND3, ZFAND3-DT, ZFAND4,
ZFAND5, ZFAND6, ZFAS1, ZFAT, ZFC3H1, ZFHX2, ZFHX3, ZFHX3-AS1, ZFHX4, ZFHX4-AS1, ZFP1, ZFP14, ZFP2, ZFP28, ZFP28-DT, ZFP3, ZFP3-DT, ZFP30, ZFP36, ZFP36L1, ZFP36L2, ZFP37, ZFP41, ZFP42, ZFP57,
ZFP62, ZFP64, ZFP69, ZFP69B, ZFP82, ZFP90, ZFP91, ZFP91P1, ZFP92, ZFPL1, ZFPM1, ZFPM1-AS1, ZFPM2, ZFR, ZFR2, ZFTA, ZFTRAF1, ZFX, ZFX-AS1, ZFYVE1, ZFYVE16, ZFYVE19, ZFYVE21, ZFYVE26, ZFYVE27,
ZFYVE28, ZFYVE9, ZG16, ZG16B, ZGLP1, ZGPAT, ZGRF1, ZHX1, ZHX1-C8orf76, ZHX2, ZHX3, ZIC1, ZIC2, ZIC3, ZIC4, ZIC5, ZIK1, ZIM2, ZIM2-AS1, ZIM3, ZKSCAN1, ZKSCAN2, ZKSCAN2-DT, ZKSCAN3, ZKSCAN4,
ZKSCAN5, ZKSCAN7, ZKSCAN8, ZMAT1, ZMAT2, ZMAT3, ZMAT4, ZMAT5, ZMIZ1, ZMIZ1-AS1, ZMIZ2, ZMPSTE24, ZMYM1, ZMYM2, ZMYM3, ZMYM4, ZMYM4-AS1, ZMYM5, ZMYM6, ZMYND10, ZMYND11, ZMYND12, ZMYND15, ZMYND19, ZMYND8,
ZNF10, ZNF100, ZNF101, ZNF106, ZNF107, ZNF112, ZNF114, ZNF12, ZNF121, ZNF132, ZNF133, ZNF134, ZNF135, ZNF136, ZNF138, ZNF14, ZNF140, ZNF141, ZNF142, ZNF143, ZNF143-AS1, ZNF146, ZNF148, ZNF154, ZNF155,
ZNF16, ZNF160, ZNF165, ZNF169, ZNF17, ZNF174, ZNF175, ZNF177, ZNF18, ZNF180, ZNF181, ZNF182, ZNF184, ZNF185, ZNF189, ZNF19, ZNF195, ZNF2, ZNF20, ZNF200, ZNF202, ZNF205, ZNF207, ZNF208, ZNF211,
ZNF212, ZNF213, ZNF213-AS1, ZNF214, ZNF215, ZNF217, ZNF219, ZNF22-AS1, ZNF221, ZNF222, ZNF223, ZNF224, ZNF225, ZNF225-AS1, ZNF226, ZNF227, ZNF229, ZNF23, ZNF230, ZNF230-DT, ZNF232, ZNF232-AS1, ZNF233, ZNF234, ZNF235,
ZNF236, ZNF236-DT, ZNF239, ZNF24, ZNF248, ZNF25, ZNF25-DT, ZNF250, ZNF251, ZNF252P, ZNF252P-AS1, ZNF253, ZNF254, ZNF256, ZNF257, ZNF26, ZNF260, ZNF263, ZNF264, ZNF266, ZNF267, ZNF268, ZNF271P, ZNF273, ZNF274,
ZNF276, ZNF276-AS1, ZNF277, ZNF277-AS1, ZNF28, ZNF280B, ZNF280C, ZNF280D, ZNF281, ZNF282, ZNF283, ZNF284, ZNF285, ZNF286A, ZNF286B, ZNF287, ZNF292, ZNF295-AS1, ZNF296, ZNF3, ZNF30, ZNF300, ZNF300P1, ZNF302, ZNF304,
ZNF311, ZNF316, ZNF317, ZNF317P1, ZNF318, ZNF319, ZNF32, ZNF320, ZNF321P, ZNF322, ZNF324, ZNF324B, ZNF326, ZNF329, ZNF331, ZNF333, ZNF334, ZNF335, ZNF337, ZNF337-AS1, ZNF33A, ZNF33B, ZNF34, ZNF341, ZNF341-AS1,
ZNF343, ZNF345, ZNF346, ZNF347, ZNF35, ZNF350, ZNF350-AS1, ZNF354A, ZNF354B, ZNF354C, ZNF358, ZNF362, ZNF365, ZNF366, ZNF367, ZNF37A, ZNF37BP, ZNF382, ZNF383, ZNF384, ZNF385A, ZNF385B, ZNF385C, ZNF385D, ZNF385D-AS2,
ZNF391, ZNF394, ZNF395, ZNF396, ZNF397, ZNF398, ZNF407, ZNF407-AS1, ZNF408, ZNF41, ZNF410, ZNF414, ZNF415, ZNF415P1, ZNF416, ZNF417, ZNF418, ZNF419, ZNF420, ZNF423, ZNF425, ZNF426, ZNF426-DT, ZNF428, ZNF429,
ZNF43, ZNF430, ZNF431, ZNF432, ZNF433, ZNF433-AS1, ZNF436, ZNF436-AS1, ZNF438, ZNF439, ZNF44, ZNF440, ZNF441, ZNF442, ZNF443, ZNF444, ZNF445, ZNF446, ZNF449, ZNF45, ZNF451, ZNF454, ZNF460, ZNF460-AS1, ZNF461,
ZNF462, ZNF467, ZNF468, ZNF470, ZNF470-DT, ZNF471, ZNF473, ZNF473-AS1, ZNF473CR, ZNF475, ZNF48, ZNF480, ZNF483, ZNF484, ZNF485, ZNF487, ZNF488, ZNF490, ZNF491, ZNF492, ZNF493, ZNF496, ZNF497, ZNF500, ZNF501,
ZNF502, ZNF503, ZNF503-AS1, ZNF503-AS2, ZNF506, ZNF507, ZNF510, ZNF511, ZNF511-PRAP1, ZNF512, ZNF512B, ZNF513, ZNF514, ZNF516, ZNF516-AS1, ZNF516-DT, ZNF517, ZNF518A, ZNF518B, ZNF519, ZNF521, ZNF524, ZNF525, ZNF526, ZNF527,
ZNF528, ZNF528-AS1, ZNF529, ZNF529-AS1, ZNF530, ZNF532, ZNF534, ZNF536, ZNF540, ZNF541, ZNF542P, ZNF543, ZNF544, ZNF546, ZNF547, ZNF548, ZNF549, ZNF550, ZNF551, ZNF552, ZNF554, ZNF555, ZNF556, ZNF557, ZNF558,
ZNF559, ZNF559-ZNF177, ZNF560, ZNF561, ZNF561-AS1, ZNF562, ZNF563, ZNF564, ZNF565, ZNF566, ZNF566-AS1, ZNF567, ZNF568, ZNF569, ZNF56P, ZNF57, ZNF570, ZNF571, ZNF571-AS1, ZNF572, ZNF573, ZNF574, ZNF575, ZNF576, ZNF577,
ZNF578, ZNF579, ZNF580, ZNF581, ZNF582, ZNF582-DT, ZNF583, ZNF584, ZNF585A, ZNF585B, ZNF586, ZNF587, ZNF587B, ZNF589, ZNF592, ZNF593, ZNF593OS, ZNF594, ZNF594-DT, ZNF596, ZNF597, ZNF598, ZNF599, ZNF600, ZNF605,
ZNF606, ZNF606-AS1, ZNF607, ZNF608, ZNF609, ZNF610, ZNF611, ZNF613, ZNF614, ZNF615, ZNF616, ZNF618, ZNF619, ZNF620, ZNF621, ZNF622, ZNF623, ZNF624, ZNF625, ZNF626, ZNF627, ZNF628, ZNF629, ZNF630, ZNF638,
ZNF639, ZNF641, ZNF644, ZNF646, ZNF649, ZNF649-AS1, ZNF652, ZNF652-AS1, ZNF653, ZNF654, ZNF655, ZNF658, ZNF66, ZNF660, ZNF662, ZNF664, ZNF665, ZNF667, ZNF667-AS1, ZNF668, ZNF669, ZNF670, ZNF670-ZNF695, ZNF671, ZNF672,
ZNF674, ZNF674-AS1, ZNF675, ZNF676, ZNF677, ZNF678, ZNF680, ZNF681, ZNF682, ZNF683, ZNF684, ZNF687, ZNF687-AS1, ZNF688, ZNF689, ZNF69, ZNF691, ZNF691-DT, ZNF692, ZNF692-DT, ZNF695, ZNF696, ZNF697, ZNF699, ZNF7,
ZNF70, ZNF700, ZNF701, ZNF702P, ZNF703, ZNF704, ZNF706, ZNF708, ZNF709, ZNF71, ZNF710, ZNF711, ZNF713, ZNF714, ZNF716, ZNF717, ZNF718, ZNF721, ZNF722, ZNF723, ZNF724, ZNF726, ZNF728, ZNF729, ZNF730,
ZNF732, ZNF735, ZNF736, ZNF737, ZNF738, ZNF74, ZNF740, ZNF746, ZNF747, ZNF747-DT, ZNF749, ZNF750, ZNF75A, ZNF75D, ZNF76, ZNF761, ZNF763, ZNF764, ZNF765, ZNF766, ZNF767P, ZNF768, ZNF77, ZNF770, ZNF771,
ZNF772, ZNF773, ZNF774, ZNF775, ZNF775-AS1, ZNF776, ZNF777, ZNF778, ZNF778-DT, ZNF780A, ZNF780B, ZNF781, ZNF782, ZNF783, ZNF784, ZNF785, ZNF786, ZNF787, ZNF789, ZNF79, ZNF790, ZNF790-AS1, ZNF791, ZNF792, ZNF793,
ZNF793-AS1, ZNF799, ZNF8, ZNF8-DT, ZNF8-ERVK3-1, ZNF80, ZNF800, ZNF804A, ZNF804B, ZNF805, ZNF808, ZNF81, ZNF813, ZNF814, ZNF816, ZNF816-ZNF321P, ZNF818P, ZNF821, ZNF823, ZNF826P, ZNF827, ZNF829, ZNF83, ZNF830, ZNF833P,
ZNF835, ZNF836, ZNF837, ZNF839, ZNF84, ZNF84-DT, ZNF841, ZNF843, ZNF844, ZNF845, ZNF85, ZNF850, ZNF850-DT, ZNF852, ZNF853, ZNF860, ZNF861P, ZNF862, ZNF865, ZNF875, ZNF876P, ZNF878, ZNF879, ZNF880, ZNF888,
ZNF890P, ZNF891, ZNF892, ZNF90, ZNF91, ZNF92, ZNF93, ZNF98, ZNF99, ZNFX1, ZNG1A, ZNG1B, ZNG1C, ZNG1E, ZNHIT1, ZNHIT2, ZNHIT3, ZNHIT6, ZNNT1, ZNRD2, ZNRF1, ZNRF2, ZNRF3, ZNRF3-AS1, ZNRF4,
ZP1, ZP2, ZP3, ZPBP, ZPBP2, ZPLD1, ZPLD2P, ZPR1, ZRANB1, ZRANB2, ZRANB2-DT, ZRANB3, ZRSR2, ZRSR2P1, ZSCAN1, ZSCAN10, ZSCAN12, ZSCAN16, ZSCAN16-AS1, ZSCAN18, ZSCAN2, ZSCAN20, ZSCAN21, ZSCAN22, ZSCAN23,
ZSCAN25, ZSCAN26, ZSCAN29, ZSCAN30, ZSCAN31, ZSCAN32, ZSCAN4, ZSCAN5A, ZSCAN5A-AS1, ZSCAN5B, ZSCAN5C, ZSCAN9, ZSWIM1, ZSWIM2, ZSWIM3, ZSWIM4, ZSWIM5, ZSWIM6, ZSWIM7, ZSWIM8, ZSWIM8-AS1, ZSWIM9, ZUP1, ZW10, ZWILCH,
ZWINT, ZXDC, ZYG11A, ZYG11B, ZYX, ZZEF1, ZZZ3
